microRNA set: positive regulation of inner ear auditory receptor cell differentiation (GO:0045609)
Species: Mus musculus
Database: miEAA, GO Annotations indirect mature

microRNAs (2):
mmu-miR-16-5p, mmu-miR-15a-5p
